# corticospinal neuron axon guidance through spinal cord (GO:0021972)

Organism: Homo sapiens
Source: miEAA, GO Annotations indirect mature

microRNAs (2):
hsa-miR-218-5p, hsa-miR-330-3p
